# inner cell mass cell differentiation

Organism: Macaca mulatta
Source: Gene Ontology annotations
Aspect: biological process
Evidence codes: IEA electronic annotation

The process in which a relatively unspecialized cell acquires specialized features of an inner cell mass cell.

Genes annotated directly (1):
- TFAP2C (transcription factor AP-2 gamma): involved in, IEA

Identifier: GO:0001826
Parent terms: is a cell differentiation; part of blastocyst formation
